U2 snRNA 3'-end processing
Schizosaccharomyces pombe, Gene Ontology annotations

Any process involved in forming the mature 3' end of a U2 snRNA molecule.

Identifier: GO:0034474
Synonyms: U2 snRNA 3' end processing
Parent terms: is a snRNA 3'-end processing
Aspect: biological process
Evidence codes: IDA direct assay; IMP mutant phenotype

Genes annotated directly (1):
- pac1 (double-strand-specific ribonuclease Pac1): involved in, IDA (has input snu2) PMID:10445882; IMP PMID:2406130
